GO term: phosphatidylinositol 3-kinase/protein kinase B signal transduction
Species: Macaca mulatta
Database: Gene Ontology annotations
Description: An intracellular signaling cassette that starts with phosphatidylinositol 3-kinase (PI3K) activation, production of phosphatidylinositol 3-phosphate (PI3P), activation of PDK1, which recruits and ending with the activation of protein kinase B (PKB, also known as Akt). PI3K is activated by cell surface receptors. Note that PTEN is an inhibitor of the pathway.
Identifier: GO:0043491
Synonyms: phosphatidylinositol 3-kinase signaling/protein kinase B signal transduction; PI3K-PKB/Akt pathway; PI3K/Akt signal transduction; PI3K/PKB signal transduction
Parent terms: is a intracellular signaling cassette
Aspect: biological process
Evidence codes: IBA biological aspect of ancestor; IEA electronic annotation; ISS sequence or structural similarity

Genes annotated directly (4):
- FCGR3 (Fc gamma receptor III): involved in, ISS
- IRS1 (insulin receptor substrate 1): involved in, IBA; IEA
- MYO16 (myosin XVI): involved in, IBA; IEA
- PIK3CG (phosphatidylinositol-4,5-bisphosphate 3-kinase catalytic subunit gamma): involved in, IBA; IEA

Genes annotated directly: involved in, IEA (23):
- ADAM17 (ADAM metallopeptidase domain 17)
- AKT1 (AKT serine/threonine kinase 1)
- ATG14 (autophagy related 14)
- C1QBP (complement C1q binding protein)
- CD160 (CD160 molecule)
- EDN1 (endothelin 1)
- EGFR (epidermal growth factor receptor)
- ERBB2 (erb-b2 receptor tyrosine kinase 2)
- ERBB3 (erb-b2 receptor tyrosine kinase 3)
- GATA3 (GATA binding protein 3)
- GSK3B (glycogen synthase kinase 3 beta)
- LRP2 (LDL receptor related protein 2)
- MTOR (mechanistic target of rapamycin kinase)
- PDK1 (pyruvate dehydrogenase kinase 1)
- PDPK1 (3-phosphoinositide dependent protein kinase 1)
- PEAR1 (platelet endothelial aggregation receptor 1)
- PIK3R1 (phosphoinositide-3-kinase regulatory subunit 1)
- PIK3R2 (phosphoinositide-3-kinase regulatory subunit 2)
- PIK3R3 (phosphoinositide-3-kinase regulatory subunit 3)
- PIK3R4 (phosphoinositide-3-kinase regulatory subunit 4)
- PLEKHA1 (pleckstrin homology domain containing A1)
- STAT3 (signal transducer and activator of transcription 3)
- ZFP36L1 (ZFP36 ring finger protein like 1)

Genes annotated directly: involved in, IEA; IBA (6):
- NYAP1 (neuronal tyrosine phosphorylated phosphoinositide-3-kinase adaptor 1)
- NYAP2 (neuronal tyrosine-phosphorylated phosphoinositide-3-kinase adaptor 2)
- PIK3CA (phosphatidylinositol-4,5-bisphosphate 3-kinase catalytic subunit alpha)
- PIK3CB (phosphatidylinositol-4,5-bisphosphate 3-kinase catalytic subunit beta)
- PIK3CD (phosphatidylinositol-4,5-bisphosphate 3-kinase catalytic subunit delta)
- RGCC (regulator of cell cycle)

Genes annotated directly: involved in, IBA (5):
- IRS4 (insulin receptor substrate 4)
- PIK3C2G (phosphatidylinositol-4-phosphate 3-kinase catalytic subunit type 2 gamma)
- PIK3C2B (phosphatidylinositol-4-phosphate 3-kinase catalytic subunit type 2 beta)
- PIK3C2A (phosphatidylinositol-4-phosphate 3-kinase catalytic subunit type 2 alpha)
- IRS2 (insulin receptor substrate 2)
